Organism: Mus musculus
Source: TransmiR v3, ChIP-seq

Level 1: binding at a predicted promoter (15):
mmu-mir-12191, mmu-mir-5620, mmu-mir-5113, mmu-mir-101c, mmu-mir-12193, mmu-mir-1893, mmu-mir-7048, mmu-mir-12201, mmu-mir-22, mmu-mir-1894, mmu-mir-7082, mmu-mir-6236, mmu-mir-7668, mmu-mir-5136, mmu-mir-1843a

Level 2: binding at a promoter supported by high-throughput data (20):
- mmu-mir-1198
- mmu-mir-142a
- mmu-mir-210
- mmu-mir-5617
- mmu-mir-5623
- mmu-mir-6418
- mmu-mir-6913
- mmu-mir-6979
- mmu-mir-698
- mmu-mir-6988
- mmu-mir-7000
- mmu-mir-7008
- mmu-mir-7017
- mmu-mir-7020
- mmu-mir-7038
- mmu-mir-707
- mmu-mir-7081
- mmu-mir-7649
- mmu-mir-8102
- mmu-mir-8108

Transcription factor: Chd1 (chromodomain helicase DNA binding protein 1)
